nodal signaling pathway
Rattus norvegicus, Gene Ontology annotations

The series of molecular signals initiated by nodal protein binding to an activin receptor on the surface of a target cell, and ending with the regulation of a downstream cellular process, e.g. transcription.

Identifier: GO:0038092
Synonyms: nodal signaling; nodal signalling pathway
Parent terms: is a activin receptor signaling pathway
Aspect: biological process
Evidence codes: IBA biological aspect of ancestor; IEA electronic annotation; ISO sequence orthology

Genes annotated directly (8):
- Tgif2 (TGFB-induced factor homeobox 2): acts upstream of or within, ISO | involved in, IEA
- Zic2 (Zic family zinc finger 2): acts upstream of or within, ISO
- Nodal (nodal growth differentiation factor): involved in, IBA; IEA; ISO
- Cripto (cripto, EGF-CFC family member): involved in, IBA; IEA; ISO
- Smad3 (SMAD family member 3): involved in, IEA; ISO
- Tgif1 (TGFB-induced factor homeobox 1): acts upstream of or within, ISO | involved in, IEA
- Cfc1 (cryptic, EGF-CFC family member 1): involved in, IBA; IEA; ISO
- Tgif2lx2 (TGFB-induced factor homeobox 2-like, X-linked 2): involved in, IEA

Genes annotated directly: involved in, ISO (5):
- Acvr1b (activin A receptor type 1B)
- Acvr1c (activin A receptor type 1C)
- Cited2 (Cbp/p300 interacting transactivator with ED-rich tail 2)
- Nog (noggin)
- Smad2 (SMAD family member 2)
